Organism: Homo sapiens
Source: Enrichr library HMDB Metabolites
Set type: enzymes and proteins linked to a metabolite
Resource: http://www.hmdb.ca/downloads

Genes (21):
GCK AMY1A GBA3 LCT G6PC1 GALM GBA1 G6PC2 GCKR LOC130589 HK3 GLB1 HK1 AGL GANC GAA HK2 ENPP1 SI AKR1B1 MGAM

Gene set: C6H12O6 (HMDB03345)
